cataract 10 multiple types
Mus musculus, Rat Genome Database disease ontology annotations

A cataract that has material basis in heterozygous mutation in the CRYBA1 gene on chromosome 17q11.

Identifier: DOID:0110258
Synonyms: CRYBA1-RELATED DISORDER; CTRCT10
Parent terms: is a autosomal dominant disease; is a cataract
Evidence codes: IAGP association of genotype and phenotype; IMP mutant phenotype; ISO sequence orthology

Genes annotated directly (1):
- Cryba1 (crystallin, beta A1): IAGP from MouseDO; IMP PMID:10585769; ISO from CTD; 2 more
